Disease: nail-patella syndrome
Species: Xenopus laevis
Database: Alliance of Genome Resources disease annotations
Description: A syndrome characterized by nail dysplasia and absent or hypoplastic patellae that has material basis in heterozygous mutation in the LMX1B gene on chromosome 9q33.3.
Identifier: DOID:9467
Synonyms: Fong disease; hereditary onychoostedysplasia; Hereditary Onycho-Osteodysplasia; Hereditary Osteo-Onychodysplasia; iliac horn syndrome; NPS
Parent terms: is a autosomal dominant disease; is a syndrome; is a arthropathy; is a nail disease; is a Multiple Abnormalities
Evidence codes: IEA electronic annotation

Associated genes (4):
- lmx1b.2.L (LIM homeobox transcription factor 1, beta, gene 2 L homeolog): implicated via orthology, IEA based on LMX1B (Hsa)
- lmx1b.2.S (LIM homeobox transcription factor 1, beta, gene 2 S homeolog): implicated via orthology, IEA based on LMX1B (Hsa)
- lmx1b.L (LIM homeobox transcription factor 1, beta, gene 1 L homeolog): implicated via orthology, IEA based on LMX1B (Hsa)
- lmx1b.S (LIM homeobox transcription factor 1, beta, gene 1 S homeolog): implicated via orthology, IEA based on LMX1B (Hsa)
